Organism: Danio rerio
Source: FishEnrichr library Phenotype GeneRIF Predicted zscore
Set type: genes predicted for the term from their co-expression with genes already linked to it

Genes (89):
- actn3a (actinin alpha 3a)
- ajuba (ajuba LIM protein)
- akt2 (AKT serine/threonine kinase 2)
- apoc1 (apolipoprotein C1)
- ascl1b (achaete-scute family bHLH transcription factor 1b)
- bmp2a (bone morphogenetic protein 2a)
- boc (BOC cell adhesion associated, oncogene regulated)
- cav3 (caveolin 3)
- cdh2 (cadherin 2, type 1, N-cadherin (neuronal))
- cdkn1ca (cyclin dependent kinase inhibitor 1Ca)
- cdo1 (cysteine dioxygenase, type I)
- cdon (cell adhesion associated, oncogene regulated)
- chrnd (cholinergic receptor nicotinic delta subunit)
- col11a2 (collagen, type XI, alpha 2)
- col18a1a (collagen type XVIII alpha 1 chain a)
- col4a5 (collagen type IV alpha 5 chain)
- col4a6 (collagen, type IV, alpha 6)
- csad (cysteine sulfinic acid decarboxylase)
- cyp2aa9 (cytochrome P450, family 2, subfamily AA, polypeptide 9)
- cyp3a65 (cytochrome P450, family 3, subfamily A, polypeptide 65)
- dla (deltaA)
- dlc (deltaC)
- dld (deltaD)
- enc3 (ectodermal-neural cortex 3)
- epha4a (eph receptor A4a)
- ephb4b (eph receptor B4b)
- ewsr1a (EWS RNA binding protein 1a)
- fabp1b.1 (fatty acid binding protein 1b, tandem duplicate 1)
- fabp2 (fatty acid binding protein 2, intestinal)
- fgfr2 (fibroblast growth factor receptor 2)
- frem3 (Fras1 related extracellular matrix 3)
- fzd2 (frizzled class receptor 2)
- fzd7a (frizzled class receptor 7a)
- gamt (guanidinoacetate N-methyltransferase)
- gatm (glycine amidinotransferase (L-arginine:glycine amidinotransferase))
- gja2 (gap junction protein, alpha 2)
- gli2a (GLI family zinc finger 2a)
- gli2b (GLI family zinc finger 2b)
- gpc4 (glypican 4)
- gpx4a (glutathione peroxidase 4a)
- hoxd4a (homeobox D4a)
- igf2bp1 (insulin like growth factor 2 mRNA binding protein 1)
- ihha (Indian hedgehog signaling molecule a)
- isl2a (ISL LIM homeobox 2a)
- lamb1a (laminin subunit beta 1a)
- lfng (LFNG O-fucosylpeptide 3-beta-N-acetylglucosaminyltransferase)
- meis1b (Meis homeobox 1 b)
- meis3 (myeloid ecotropic viral integration site 3)
- myhz2 (myosin, heavy polypeptide 2, fast muscle specific)
- mylpfa (myosin light chain, phosphorylatable, fast skeletal muscle a)
- myo1b (myosin IB)
- naca (nascent polypeptide associated complex subunit alpha)
- neurog1 (neurogenin 1)
- ngs (notochord granular surface)
- notch3 (notch receptor 3)
- nr2f2 (nuclear receptor subfamily 2, group F, member 2)
- otpb (orthopedia homeobox b)
- paics (phosphoribosylaminoimidazole carboxylase, phosphoribosylaminoimidazole succinocarboxamide synthetase)
- pcdh18b (protocadherin 18b)
- pitx3 (paired-like homeodomain 3)
- plod1a (procollagen-lysine, 2-oxoglutarate 5-dioxygenase 1a)
- pou3f2b (POU class 3 homeobox 2b)
- prdm12b (PR domain containing 12b)
- ptch2 (patched 2)
- rab11a (RAB11a, member RAS oncogene family)
- rapsn (receptor-associated protein of the synapse, 43kD)
- rpl22 (ribosomal protein L22)
- rpl36 (ribosomal protein L36)
- rps19 (ribosomal protein S19)
- sdc2 (syndecan 2)
- sec31a (SEC31 homolog A, COPII coat complex component)
- slc2a2 (solute carrier family 2 member 2)
- smo (smoothened, frizzled class receptor)
- smyd1b (SET and MYND domain containing 1b)
- smyhc1 (slow myosin heavy chain 1)
- sox11a (SRY-box transcription factor 11a)
- sox9a (SRY-box transcription factor 9a)
- stac3 (SH3 and cysteine rich domain 3)
- tfap2a (transcription factor AP-2 alpha)
- tmod4 (tropomodulin 4 (muscle))
- tnni2a.4 (troponin I type 2a (skeletal, fast), tandem duplicate 4)
- tnnt2c (troponin T2c, cardiac)
- tnnt3a (troponin T type 3a (skeletal, fast))
- vdac2 (voltage-dependent anion channel 2)
- wls (Wnt ligand secretion mediator)
- wnt5b (wingless-type MMTV integration site family, member 5b)
- yap1 (Yes1 associated transcriptional regulator)
- ybx1 (Y box binding protein 1)
- znf503 (zinc finger protein 503)

Gene list: somite 30
